# GO0016709 oxidoreductase activity with incorporation or reduction of molecular oxygen nadh or nadph

Organism: Homo sapiens
Source: miEAA, miRWalk GO mature

microRNAs (8):
hsa-miR-488-5p, hsa-miR-423-5p, hsa-miR-488-3p, hsa-miR-132-3p, hsa-miR-335-5p, hsa-miR-124-3p, hsa-miR-1-3p, hsa-miR-149-5p
